GO term: phosphoenolpyruvate transmembrane import into Golgi lumen
Species: Schizosaccharomyces pombe
Database: Gene Ontology annotations
Description: The directed movement of phosphoenolpyruvate into the Golgi lumen across the Golgi membrane.
Identifier: GO:1990536
Parent terms: is a phosphoenolpyruvate transmembrane transport
Aspect: biological process
Evidence codes: IBA biological aspect of ancestor; IMP mutant phenotype

Genes annotated directly (2):
- pet1 (phosphoenolpyruvate transmembrane transporter Pet1): involved in, IMP PMID:25195688
- pet2 (triose phosphate transmembrane transporter): involved in, IMP PMID:25195688; IBA
